GO term: secretory granule
Species: Sus scrofa
Database: Gene Ontology annotations
Description: A small subcellular vesicle, surrounded by a membrane, that is formed from the Golgi apparatus and contains a highly concentrated protein destined for secretion. Secretory granules move towards the periphery of the cell and upon stimulation, their membranes fuse with the cell membrane, and their protein load is exteriorized. Processing of the contained protein may take place in secretory granules.
Identifier: GO:0030141
Parent terms: is a secretory vesicle; part of endomembrane system
Child terms with annotated genes: acrosomal vesicle (92); secretory granule membrane (68); dense core granule (24); platelet alpha granule (14); insulin-responsive compartment (4); Weibel-Palade body (4); secretory granule lumen (8); specific granule (8); azurophil granule (9); chromaffin granule (24); zymogen granule (11); lamellar body (8); platelet dense granule (2); cortical granule (5); tertiary granule (4); mucin granule (2)
Aspect: cellular component
Evidence codes: IBA biological aspect of ancestor; IDA direct assay; IEA electronic annotation; ISS sequence or structural similarity

Genes annotated directly (6):
- CHGA (chromogranin A): located in, IEA; ISS
- CHGB (chromogranin B): is active in, IBA | located in, IDA PMID:11168356; IEA
- PCSK1 (proprotein convertase subtilisin/kexin type 1): is active in, IEA
- SCG5 (secretogranin V): located in, IDA PMID:6514132; IEA
- SLC30A8 (solute carrier family 30 member 8): is active in, IEA | located in, IEA
- VEGFA (vascular endothelial growth factor A): located in, IEA; ISS

Genes annotated directly: is active in, IBA | located in, IEA (6):
PTPRN PTPRN2 RAB27A SCG2 SNAPIN TMPRSS4

Genes annotated directly: located in, IEA (37):
- SYT1 (synaptotagmin 1)
- EXOC3L1 (exocyst complex component 3 like 1)
- GKN1 (gastrokine 1)
- KLK13 (kallikrein related peptidase 13)
- GARS1 (glycyl-tRNA synthetase 1)
- CLCN3 (chloride voltage-gated channel 3)
- WFS1 (wolframin ER transmembrane glycoprotein)
- TFF3 (trefoil factor 3)
- SPACA3 (sperm acrosome associated 3)
- CARTPT (CART prepropeptide)
- THBS1 (thrombospondin 1)
- SYTL4 (synaptotagmin like 4)
- CBARP (CACN subunit beta associated regulatory protein)
- SYPL1 (synaptophysin like 1)
- SNX10 (sorting nexin 10)
- POMC (proopiomelanocortin)
- SLC30A5 (solute carrier family 30 member 5)
- CLCA1 (chloride channel accessory 1)
- VAMP7 (vesicle associated membrane protein 7)
- PCSK1N (proprotein convertase subtilisin/kexin type 1 inhibitor)
- ITPR3 (inositol 1,4,5-trisphosphate receptor type 3)
- FSTL4 (follistatin like 4)
- ELANE (elastase, neutrophil expressed)
- PLAT (plasminogen activator, tissue type)
- MPO (myeloperoxidase)
- CRHBP (corticotropin releasing hormone binding protein)
- GH1 (growth hormone 1)
- SLC17A9 (solute carrier family 17 member 9)
- RAB3D (RAB3D, member RAS oncogene family)
- ATP6V1A (ATPase H+ transporting V1 subunit A)
- BRCA2 (BRCA2 DNA repair associated)
- ANGPTL6 (angiopoietin like 6)
- GHRHR (growth hormone releasing hormone receptor)
- HSPD1 (heat shock protein family D (Hsp60) member 1)
- CFP (complement factor properdin)
- ITPR1 (inositol 1,4,5-trisphosphate receptor type 1)
- ITPR2 (inositol 1,4,5-trisphosphate receptor type 2)

Genes annotated directly: is active in, IBA (25):
AVP, BPIFA2, EBAG9, F1SRS1, GAL, KLK1, KLK10, KLK11, KLK12, KLK14, KLK15, KLK5, KLK6, KLK7, KLK8, KLK9, OXT, P00752, PRSS58, RAB11FIP5, RAB27B, STXBP1, STXBP2, STXBP3, TRH

Further genes annotated to more specific terms (184):
A0A286ZYZ5 A0A287AT48 A0A8W4FFL9 A0A8W4FMZ7 ABCA12 ABCA3 ABHD2 ACR ACRBP ACTL7A ACTL9 ADAM8 ADRB1 ADRB2 ANXA11 ANXA4 ANXA6 ANXA7 ANXA8 APOLD1 ASTL ATP6V0A2 ATP6V1E2 ATP8B3 AZU1
CA4 CABS1 CACNA2D1 CALCR CALR CAPN11 CATSPER3 CAV2 CCDC136 CD46 CDC42 CFAP65 CLPSL2 CLU CRISP3 CTSH CTSV CYB561 CYLC1 DBH DCXR DKKL1 DLD DMBT1 DNAJC5
DNASE1 DNM1 DPEP3 DVL1 DYNLT4 ECE1 ENKUR EPPIN F1SCC7 F1SCC9 F1SP87 F5 F8 FAM170B FGG FLOT2 GHRL GNS GOLGA1 GRP HEXA HEXB HYAL3 ICA1 ICA1L
IFT20 IL4I1 IQCF1 IQCF2 IQUB IZUMO3 LAMP2 LOC100154405 LOC100156325 LOC100156421 LOC100515049 LOC100620512 LOC396685 LRGUK LTF LY6K LYZL4 LYZL6 MFGE8 MMRN1 MORN3 MOXD1 MOXD2 MROH2B MYH9
NAPSA NCF2 NPY OLFM4 OPRD1 OSBP2 P2RX2 PADI6 PCSK4 PDYN PENK PLA1A PLCB2 PLCZ1 PNLIPRP2 POMT1 PRKACA PRSS37 PRTN3 RAB14 RAB26 RAB2B RAB3A RAB4A RAB4B
RACGAP1 RAP1A SCAMP1 SCG3 SCNN1A SELP SEPTIN14 SERPINA3-2 SERPINA5 SERPINE2 SLC11A1 SLC2A3 SLC2A4 SLC30A2 SLIRP SNCA SPACA1 SPACA7 SPACA9 SPACDR SPAG17 SPARC SPATA1 SPATA16 SPESP1
SPINK2 SPINK5 SPX SRI STX4 SYCN SYT13 SYT2 SYT5 SYT8 SYT9 TBC1D21 TCIRG1 TCP1 TCP11 TEKT3 TMED10 TMEM184A TMEM190 TMEM63B TMEM95 TMPRSS12 TREML1 TRIM36 TRIP11
TSSK2 TXNDC8 UNC13D USP8 VAMP8 VPS13A VPS13C VWF ZPBP
